CREB3L1 (cAMP responsive element binding protein 3 like 1)
Homo sapiens, ChEA3 tissue library, brain

Content: genes co-expressed with the factor in samples of this tissue

Co-expressed genes (300):
COL1A1, FBN1, EHD2, COL5A1, FN1, MMP2, COL6A2, LOXL2, MMP14, LTBP2, MYH9, S100A11, EFEMP2, TGFB1, MYOF, LAMB1, LOX, NIBAN2, ITGB1, P4HB, LOXL1, SERPINH1, PIEZO1, COL1A2, TLN1,
CAVIN1, ACTN1, LGALS1, TAGLN, TGFBR2, MVP, PLOD1, ITGA5, LAMC1, COPZ2, RRBP1, FKBP10, TPM4, COL12A1, CAPN2, PCOLCE, EMILIN1, WDR1, MXRA5, BMP1, SCARF2, ANXA1, CD248, IL1R1, NID2,
COL4A2, TPM2, TRAM2, SEC24D, COL4A1, PLAU, RHOC, MYL9, SHC1, EMP3, ITGA3, FSTL1, MLPH, COL5A2, FLNC, SEC61A1, MXRA8, COL6A1, ZYX, ITGA11, INHBA, MMP23A, TGFB1I1, CALR, ECE1,
PDGFRB, TIMP1, FURIN, GALNT10, FOXL1, ITGB3, LASP1, VCL, CD109, ADAMTSL1, SNAI2, ADAM19, TIMP2, PDLIM7, ECM1, CD151, SPARC, CALU, ARSI, TGFBI, KIRREL1, STEAP3, FXYD5, HSPG2, FLNA,
PTK7, RTL3, IGFBP6, RRAS, CAV1, CHPF2, COL6A3, DCBLD2, ACTN4, SPOCD1, ADGRA2, SSC5D, TNFRSF10D, P4HA2, GLIPR1, S100A10, PXDN, APCDD1L, TNFRSF12A, IQGAP1, AHNAK, RCN3, CSPG4, MSN, TAGLN2,
ANKRD52, SERPINE1, EHBP1L1, ELK3, LIF, PLAT, POSTN, GRN, TCIRG1, NT5E, CHPF, CTB-60B18.22, CTHRC1, GALNT5, CAVIN3, CLIC4, S100A16, PPIB, ADAMTS12, HDLBP, MYO1C, KDELR3, SRPX, PARVA, COL15A1,
FKBP9, CAP1, GJD3, SVIL, VASN, MARVELD1, AHR, CGB8, LTBP3, DDR2, FLNB, LRRC15, PLP2, FOXC2, ANPEP, OLFML2A, ERRFI1, EMP1, FSTL3, AMIGO2, PLOD2, CPA4, FBLIM1, WNT5A, NRP1,
PTGER2, ETS1, SLFN5, FAM114A1, LAPTM4A, GALNT2, FNDC1, DCN, TPM1, S100A6, NID1, FBLN2, GATA6, CAPG, IGFBP7, CNN2, CCDC80, P3H1, LAMB2, ARHGDIA, FOSL2, MFAP4, QSOX1, KANK2, ADAMTS2,
FAM20C, LAMA4, MYADM, ITGB5, F2RL1, GGT8P, GANAB, IGFBP4, TBX18, XPNPEP2, PLAUR, PLEC, LRP10, CCN4, CREB3L2, GFPT2, COL7A1, CDH11, COL3A1, ABCD1, PRKCSH, TNFRSF1A, IGFBP3, IRAK1, ALDH1L2,
FBLN1, RBMS1, SLCO2A1, SLC4A2, ADAMTS14, CDKN2B, COL18A1, SMTN, ITGBL1, CLMP, EDNRA, PLOD3, IGF2R, IER3, ALDH1A3, MYLK, SERPINA6, PALLD, KCNN4, HEG1, SRPX2, MFGE8, ANXA2, CNOT12, ADAM12,
GPX8, TGM2, PDIA3, OSMR, PERP, MRC2, ACTA2, TBX2, PADI3, FRMD6, PXN, COL8A1, CTSD, KRTAP1-5, SELENON, SERPINB7, SH2B3, NNMT, CAST, RAC2, PLXND1, CD164, PDCD1LG2, EIF4G1, CAPN1,
COL8A2, ACTG2, VASP, B4GALT1, VIM, BDKRB2, NT5DC2, CCDC9B, LAMP1, CGB7, CARD10, PRRX1, GNG12, EVA1B, SLC12A4, AC073621.2, LIMA1, ZNF469, WWTR1, GAS6, BGN, SYDE1, AC004231.7, PEAR1, CPZ
